Organism: Homo sapiens
Source: Harmonizome dataset HPO Gene-Disease Associations
Set type: phenotype
Association: gene-phenotype associations by mapping disease genes to disease phenotypes
Measurement: association by data aggregation

Genes (16):
ADAMTS10, ASXL1, COL2A1, DYM, FBN1, FGD1, FGFR1, GATA1, GPC3, IFT80, IHH, LBR, OFD1, PRKAR1A, RAI1, RPS6KA3

Gene set: broad palm
For children from birth to 4 years of age the palm width is more than 2 SD above the mean; for children from 4 to 16 years of age the palm width is above the 95th centile; or, the width of the palm appears disproportionately wide for the length. (Human Phenotype Ontology, HP_0001169)
Link: http://compbio.charite.de/hpoweb/showterm?id=HP:0001169
